# 2-oxoglutarate-dependent dioxygenase activity

Organism: Xenopus tropicalis
Source: Gene Ontology annotations
Aspect: molecular function
Evidence codes: IBA biological aspect of ancestor; IEA electronic annotation; ISS sequence or structural similarity

Catalysis of the reaction: A + 2-oxoglutarate + O2 = B + succinate + CO2. This is an oxidation-reduction (redox) reaction in which hydrogen or electrons are transferred from 2-oxoglutarate and one other donor, and one atom of oxygen is incorporated into each donor.

Genes annotated directly (2):
- alkbh5 (alkB homolog 5, RNA demethylase): enables, ISS
- jmjd4 (jumonji domain containing 4): enables, IEA; IBA

Genes annotated directly: enables, IEA (8):
- tet3 (tet methylcytosine dioxygenase 3)
- riox1 (ribosomal oxygenase 1)
- tmlhe (trimethyllysine hydroxylase, epsilon)
- bbox1 (butyrobetaine (gamma), 2-oxoglutarate dioxygenase (gamma-butyrobetaine hydroxylase) 1)
- kdm1a (lysine (K)-specific demethylase 1A)
- riox2 (ribosomal oxygenase 2)
- ogfod1 (2-oxoglutarate and iron dependent oxygenase domain containing 1)
- tet2 (tet methylcytosine dioxygenase 2)

Genes annotated directly: enables, IBA (4):
- alkbh4 (alkB homolog 4, lysine demethylase)
- hspbap1 (HSPB (heat shock 27kDa) associated protein 1)
- jmjd7 (jumonji domain containing 7)
- p4htm (prolyl 4-hydroxylase, transmembrane (endoplasmic reticulum))

Further genes annotated to more specific terms (46):
alkbh1, alkbh2, alkbh3, asph, egln1, egln2, egln3, fto, hif1an, jmjd6, kdm2a, kdm2b, kdm3a, kdm3b, kdm4a, kdm4b, kdm4c, kdm5a, kdm5b, kdm5c, kdm6a, kdm6b, kdm7a, kdm8, kdma5l,
LOC100492280, LOC101733740, LOC101734514, LOC101734646, LOC101734838, LOC105945914, LOC116406476, LOC116406495, LOC116406978, LOC116406982, p3h1, p3h2, p3h3, p4ha1, p4ha2, p4ha3, phyh, plod1, plod2, plod3, tyw5

Identifier: GO:0016706
Synonyms: 2-oxoglutarate dioxygenase activity; oxidoreductase activity, acting on paired donors, with incorporation or reduction of molecular oxygen, 2-oxoglutarate as one donor, and incorporation of one atom each of oxygen into both donors
Parent terms: is a oxidoreductase activity, acting on paired donors, with incorporation or reduction of molecular oxygen; is a dioxygenase activity
Child terms with annotated genes: gamma-butyrobetaine dioxygenase activity (1); procollagen-lysine 5-dioxygenase activity (3); peptidyl-proline dioxygenase activity (16); histone H4R3 demethylase activity (1); histone H3K4me/H3K4me2/H3K4me3 demethylase activity (9); oxidative RNA demethylase activity (4); broad specificity oxidative DNA demethylase activity (4); histone H4K20 demethylase activity (1); peptidyl-histidine dioxygenase activity (3); [protein]-asparagine 3-dioxygenase activity (1); phytanoyl-CoA dioxygenase activity (1); trimethyllysine dioxygenase activity (1); histone H3K36 demethylase activity (8); peptidyl-aspartic acid 3-dioxygenase activity (1); DNA 5-methylcytosine dioxygenase activity (2); histone H3K27me2/H3K27me3 demethylase activity (3); tRNA(Phe) (7-(3-amino-3-carboxypropyl)wyosine37-C2)-hydroxylase activity (1); peptidyl-lysine 3-dioxygenase activity (1); peptidyl-arginine 3-dioxygenase activity (1); histone H3K9me/H3K9me2 demethylase activity (3); histone H3K9me2/H3K9me3 demethylase activity (3); DNA N6-methyladenine demethylase activity (1)
